uveal disease
Homo sapiens, Harmonizome dataset DISEASES Text-mining Gene-Disease Association Evidence Scores

Set type: disease
Association: gene-disease associations from automated text-mining of biomedical literature
Measurement: association by text-mining

Genes (569):
SAG, RBP3, PAX6, MRAP, LOXL1, CHM, OAT, CD4, TNFRSF1B, HLA-B, TNF, HLA-C, WT1, NOD2, PEX19, FSHB, ACE, HLA-A, CHML, CD79A, ICAM1, ELP4, ALB, RCVRN, CCL2,
CRP, RHO, LYZ, HLA-E, CTLA4, IL10, IL1RN, MPPED2, CYP11B1, NDEL1, RLBP1, TLR4, GJB6, PHB2, TGFB2, CAT, RAB27A, IL1B, FOXP3, EDA, DCDC1, PITX2, IL2RA, IL1A, IL6,
IL17A, GPNMB, IL2, VEGFA, TGFB1, CAPN5, MINK1, FOXC1, CXCL10, CCL5, POU3F4, CD80, TYRP1, DNAJC24, IMMP1L, IL27, CCR5, MBP, MICA, CRYAA, NELFCD, ABCA4, TSPO, SOD2, SRP72,
RAB42, SOCS5, PRRG4, CCDC167, TBC1D21, TLR2, LTV1, CRYBB2, SOCS1, CD68, IFNA1, B2M, PDC, PYCR1, CCR2, CREG1, WDR11, CXCR3, RAB1A, RAB3A, TNFRSF1A, B3GAT1, FBN1, CD69, FOXE3,
NLRP3, LYST, NDP, CXCL9, GCNT2, AIF1, TMEM9, HLA-DRB1, MPO, HVCN1, CXCL8, UACA, C4B, TECPR2, VSX2, HLA-DPB1, LUZP2, CNTNAP2, MYD88, ADRA1D, LOX, SLC38A8, HSPD1, DEK, SPG7,
CYP1B1, HLA-DQA1, FASLG, RAB27B, MGST1, CRYBB1, SELE, DEF6, MC5R, STMN4, LTBP3, HNRNPH3, HACL2, LTBP1, DYNLT1, TYR, ITGAM, RPE65, TRIB2, DXO, SELP, CCL4, CXCR1, POLDIP3, PAX1,
CDR2L, PLA2G15, LTA, LTBP2, SIX3, CABIN1, PAX2, MIF, STAT3, TJP1, CD276, VCAM1, BLTP1, MYOC, TLR3, PTGS2, ITGAL, CCL3, TRIM39-RPP21, SELPLG, SOCS3, GCNT4, KLRD1, H3-7, OTUD4,
GALM, RNF39, PPP1R11, VIP, H3-3B, H3-3A, TRAF5, CTNNBL1, RNF216, VCAN, PGLYRP4, IL23R, MMP2, OTUD4P1, NDUFB9, PYCR2, PYCR3, CRYAB, MEFV, GCNT1, TRIM39, TLN1, TIMP2, KLHL27, DNAJB12,
POMC, FBLN2, PTPN22, CD22, CAPZB, SELL, OR10K2, GPX1, PITX3, IL16, EFEMP2, C3, TIMP1, CX3CR1, IRAK1BP1, CISH, KCNJ10, IL4, ACP2, IL12RB2, CSF2, CCL11, NCAM1, PGLYRP2, SERPINA1,
SIRPB1, GPX5, MMP9, CXCL11, SLC44A2, ICOSLG, GPX4, STAT1, DPYSL5, GGT2P, ITGA4, HBZ, CFB, RAI14, MTHFR, IL23A, PLA2G1B, NDUFA5, CFH, TIAL1, INS, SIX6, PGLYRP3, TRPM1, MPG,
ADORA3, RNASE1, CD44, CD86, RPS6KA6, CCL13, PRG2, ADRA1A, GRK1, NR2E1, CRYGS, KIR3DL3, GSC2, TSEN54, COTL1, CLPTM1, IFI30, CCL22, KRT3, MTHFD1, PTER, EDIL3, FUS, MMP1, WDR36,
CXCL6, ACP1, HLA-DRB5, CLEC5A, MFAP2, VIL1, CCR1, PRTN3, GGT1, ANO6, SAA1, CIAO1, TCHH, CHRDL2, CD40, AKR1B1, PLAT, RBMS2, FN1, HEYL, OCLN, HLA-DRB4, SZRD1, PSG5, MBD5,
ROM1, DSC1, PIDD1, USH2A, PITPNM1, PGK1, SRPRA, GDI1, EXTL3, RAB38, GDI2, NMNAT1, ADM2, B4GALNT2, RAB5A, PDP1, XG, CCNE1, TNFRSF4, PRRT2, GATM, EHD1, SLC22A6, GAMT, MFF,
TNFAIP3, KDM2B, CNGB3, LPIN1, RAB3D, PHGDH, TAF1, IRX6, ELN, PAX3, RCN1, B3GLCT, FLAD1, ABAT, KLK15, ACOT13, GAS2, EMX1, OPTN, CNOT1, LGR4, USE1, MYO5A, IGF2, PAX4,
PDE4B, OTX2, MNX1, ALDH1A1, AHR, CD151, ARSA, SYCN, SEBOX, SDC3, ALAS1, DHX9, IRX3, VDAC1, DLX1, AMPD1, MIRLET7E, ALAS2, EYS, HERC2, PALM2AKAP2, CRYBA4, VSX1, OTX1, CA7,
AK2, LDHA, CCN2, SERPINB9, GPR143, PRRC2A, MT-ATP8, BDNF, PTPN12, PRODH, IK, GZMA, PTPRD, LOXL2, SERPINB8, CARD8, BFSP2, TUBGCP4, UCHL1, SLC3A1, PADI2, PEPD, KRT12, GDF6, WNT7B,
LATS1, PMEL, ADSL, ALX4, CA8, OPA3, CCND1, TIMP4, PKD2, PPA1, CKM, BRDT, AGXT, IVD, DSC2, ATRX, MGAT4C, HHAT, KIF21A, ABCB6, TERT, HESX1, EPHX1, SOX1, NEUROD1,
EYA1, GSTT4, GSTT1, HSPA8, ATIC, KCNA4, CD99, PAX5, FOXD3, HGFAC, PAX9, MLLT1, CLIC1, CST4, DR1, HSPB1, APOE, HBG2, WDFY2, TIMP3, DHCR7, CD163, F8, RNF34, SPART,
SCYL1, IL2RB, DAND5, NF1, PTGFR, PRDX4, ANXA3, PSEN2, CCL4L2, ACKR1, HTRA1, CCL4L1, CCL19, PDIA3, GRB7, HLA-DQA2, CLU, KCNAB2, BBS2, TAP1, HPN, SLC18A3, HSPA1B, MID2, ERAS,
RBFOX3, OR10R2, SIX1, NME1, SLPI, SERPINB6, ERG, LAMP1, NEB, GLUL, NID1, FRZB, BMP4, EDN1, TNFRSF21, ANXA2, OCA2, PRDX6, PROCR, UBE2B, MTRR, CD59, LAMA3, SRCIN1, SERPINA4,
SOX2, IL31RA, DACH1, DNTT, HMOX2, CCL17, LRP6, TNC, CA2, OR4F29, MOG, GHRL, CSF3, CRLF1, P4HB, ESD, POU4F1, JPT1, NFIC, NFIX, COL6A1, EXT2, MUC5B, ATP7A, HPGDS,
GSTM1, CHKA, HRAS, CCR7, EEF2, LTF, CXCL12, IL21R, EPHA4, CD27, CELA1, TNFRSF18, CRX, GLS, NTF3, SLC6A1, IGLL5, SOCS6, CXCR5, GFAP, CRYM, H1-0, CELA3B, KRT8, MLANA,
HSPA1A, ATP2A2, APOH, LY96, STUB1, UBE2A, PTPRK, CD7, CYP2E1, ISL1, NR3C1, PTPN11, MMP3, MSX1, TBX21, PSIP1, SWAP70, MDH2, CYP2R1
